# ZNF234 (zinc finger protein 234)

Organism: Homo sapiens
Source: ChEA3 tissue library, heart
Content: genes co-expressed with the factor in samples of this tissue

Co-expressed genes (300):
DNAJC24, UBR2, PUS10, ZNF568, HEATR5B, ZNF510, MAP4K3, RUFY2, ZNF461, TCEANC, ANKAR, CEP112, USP45, TRAPPC8, STRN3, ZNF233, B3GALNT2, ZNF782, RABEP1, GTPBP10, TENT2, ZMYM6, ZNF562, ZNF250, UPF2,
UBR5, INTS8, KIN, ZNF426, CEP43, ZFAND4, ZFYVE26, ECPAS, ALS2, PACRGL, EMSY, OXNAD1, USP25, HBS1L, ZNF224, MAGI1, DDHD2, ZNF407, TDRD3, ANKRD17, GON4L, ZNF285, ZNF7, PIK3C3, ZFP14,
MIER1, NPHP3, CDC27, ATRX, HCFC2, ASH1L, MAP3K4, SPG11, ZNF557, EEA1, TMEM131L, UBR1, TUT4, GNL3L, DCLRE1C, RBBP5, MAP3K2, UBE4A, ARNT, TSLIG2, IFT172, SOS1, SCAF11, SOS2, LATS1,
TRAPPC2, DNAJC16, MED23, LTN1, ZNF283, CAMSAP2, ZNF621, BRD10, HYKK, MKLN1, CEP44, SLC4A1AP, ZNF559, ZNF431, TTC21B, FRRS1, MBD5, DNAJC13, ANGEL2, USP48, ANKRD44, MFN1, ELP3, COG2, RBM41,
DDX60L, ODR4, ZFP82, GIGYF2, ZNF236, SLC10A7, ZNF143, TRPM7, NAA16, MYO9A, SPICE1, VCPIP1, UBN2, HACE1, ZNF846, IPO8, CCDC186, SCAF8, CLK4, ZNF780A, TPP2, ZSCAN30, CYB5R5, RELCH, ZNF45,
USP8, PLEKHA3, RAPGEF6, COG3, GEMIN5, MSH3, CHD6, SNAPC3, BLTP3B, PARP6, AGO4, FAM13B, PRDM15, DCAF10, MIOS, TFDP2, RFTN2, FNIP1, ZNF226, MTM1, NUBPL, ATAD2B, ZNF101, EML1, MYCBP2,
RP11-176H8.1, CHM, NCBP1, GFOD2, FSD1L, DEPDC5, TCEANC2, PAN3, FGD4, DENND4C, CMSS1, GTF3C3, NAPG, SEC24B, PLCB1, N4BP2L2, CEP350, CBLL1, LEMD3, ZNF451, MED17, MIA3, TSTD2, RAD51C, TTC13,
ZNF527, ZHX1, BIVM-ERCC5, ZNF654, UTP15, STK3, ESR1, KMT5B, KATNAL2, ANKRD26, ECD, LAMA3, HERC1, PAXIP1, ZNF570, ZFP1, PPWD1, SLC25A16, VPS8, RBM26, CSDE1, ZNF700, GK5, ARFGEF2, NSMCE2,
HDAC8, ARFGEF1, SCFD1, WDFY3, FAM221A, SPAG9, NUP88, SMC6, CEP290, ZNF585B, TMCC1, ZNF418, KRIT1, TUBGCP5, TRMT2B, PARP11, STAG1, YTHDC2, TMEM131, KTN1, DYRK1A, ZNF235, NOM1, NEMF, RSBN1,
MCM9, PLXNC1, APC, IL15, MRPL42, ADGRB3, NEK5, RNF111, TRMT10B, BMPR2, ZNF17, COP1, SYNRG, LRRC34, AGO3, CNTRL, PDS5B, P2RX4, NOL8, ZNF221, TRAPPC10, ATF7IP, ZNF793, SCAPER, HECTD1,
KATNAL1, GDPD1, DCTN4, SLC12A2, MYNN, TAF2, GPALPP1, SPEF2, RSPH3, LRRC57, ALKBH8, MAP7D3, MLH3, ATE1, HEMK2, DDX6, NR2C2, SUPT20H, BDP1, TNRC6A, ZSCAN20, TTC12, RTTN, U2SURP, PRIMPOL,
PHC3, PCM1, THUMPD2, AKAP11, RPS6KC1, ZMYND11, KLHL27, ZNF780B, BRAF, SMYD4, PPP1R21, SETD2, FOXP2, CSNK1G3, KLRD1, RAPGEF2, ZNF182, STK33, RSPRY1, TRAPPC13, ZNF333, USP34, FAM204A, SLC35D1, DCAF1
